Organism: Homo sapiens
Source: Enrichr library Jensen DISEASES
Set type: genes associated with a disease
Resource: http://diseases.jensenlab.org/

Genes (18):
CD4, PRTN3, FAM89B, ISLR2, PRF1, CEACAM8, SERPINH1, NKX2-6, F2, PLXDC1, MATK, PLEKHM3, RTP4, HSPD1, SH3BP5, DLL1, PLGLB2, MRTFA

Set: Endocarditis
